# Argentaffinoma

Organism: Homo sapiens
Source: DisGeNET, curated associations
Class: Neoplastic Process

Associated genes (22):
- MIR10A (microRNA 10a): score 0.30; CTD; 1 papers
- MIR127 (microRNA 127): score 0.30; CTD; 1 papers
- MIR136 (microRNA 136): score 0.30; CTD; 1 papers
- MIR146A (microRNA 146a): score 0.30; CTD; 1 papers
- MIR154 (microRNA 154): score 0.30; CTD; 1 papers
- MIR155 (microRNA 155): score 0.30; CTD; 1 papers
- MIR193A (microRNA 193a): score 0.30; CTD; 1 papers
- MIR222 (microRNA 222): score 0.30; CTD; 1 papers
- MIR224 (microRNA 224): score 0.30; CTD; 1 papers
- MIR30A (microRNA 30a): score 0.30; CTD; 1 papers
- MIR34B (microRNA 34b): score 0.30; CTD; 1 papers
- MIR34C (microRNA 34c): score 0.30; CTD; 1 papers
- MIR302D (microRNA 302d): score 0.30; CTD; 1 papers
- MIR369 (microRNA 369): score 0.30; CTD; 1 papers
- MIR370 (microRNA 370): score 0.30; CTD; 1 papers
- MIR409 (microRNA 409): score 0.30; CTD; 1 papers
- MIR410 (microRNA 410): score 0.30; CTD; 1 papers
- MIR511 (microRNA 511): score 0.30; CTD; 1 papers
- MIR432 (microRNA 432): score 0.30; CTD; 1 papers
- MIR494 (microRNA 494): score 0.30; CTD; 1 papers
- MIR487B (microRNA 487b): score 0.30; CTD; 1 papers
- MIR938 (microRNA 938): score 0.30; CTD; 1 papers

UMLS: C0600176
